PMC7139953 F3
Homo sapiens, Enrichr library PFOCR Pathways 2023

Study: PMC7139953
Set type: genes read from a pathway figure of a published paper
Resource: https://pfocr.wikipathways.org/

Genes (13):
ERBB3, MUC4, MUC2, PDK1, TRAF6, MUC1, STAT3, CD44, SRC, ERBB2, MUC13, ERBB4, LRP6
